Organism: Homo sapiens
Source: Probes & Drugs

Targets (6):
- ADCK1 (aarF domain containing kinase 1): inhibitor; biochemical pActivity 6.0
- LIMK1 (LIM domain kinase 1): inhibitor; biochemical pActivity 6.04
- NEK1 (NIMA related kinase 1): inhibitor; biochemical pActivity 6.21
- NEK3 (NIMA related kinase 3): inhibitor; biochemical pActivity 5.63
- PIK3CG (phosphatidylinositol-4,5-bisphosphate 3-kinase catalytic subunit gamma): inhibitor; biochemical pActivity 6.26
- ULK3 (unc-51 like kinase 3): inhibitor; biochemical pActivity 5.89

Compound: GSK1379825A
